# GOBP_MULTI_MULTICELLULAR_ORGANISM_PROCESS

Organism: Mus musculus
Source: MSigDB 2026.2.Mm, GO biological process

multi-multicellular organism process

Members (264):
Angpt2, Fkbp4, Mir26a-2, Ube2a, Ldoc1, Crh, Hyal3, Ghsr, Prss28, Prdm1, Tmed2, Sh3pxd2b, Prl7b1, Polr1b, Parp1, Crhbp, Tekt4, Gja1, Mst1, Prnp, Cuzd1, Mapk1, Fam170a, Dazap1, Fut7,
Acod1, Vegfa, Tle6, Agrp, Stat5b, Prl6a1, Lif, Gm28040, Tead4, Slc19a1, Ptgis, Arhgdib, Rxra, Comt, Ptger1, Ndp, Ppp3r2, Prl8a6, Acr, Gm773, Ooep, Grn, Cldn4, Ndrg3, Edn1,
Syde1, Il11ra2, Wnt4, P2rx1, Prl7a2, Mirlet7d, Abcg2, Ubtfl1, Stc2, Ihh, Hsd11b2, Ythdf3, Akt1, Rxfp1, Rgs2, Igfbp2, Stat5a, Ggn, Sult1e1, Prss29, Smurf2, Vmp1, Mir20a, H2-Q2, Tgm4,
Ptger2, Adra2a, Prl7c1, Rara, Tacr1, Mirlet7c-2, Cst3, Avpr1a, Sphk2, Sp3, Hexb, Mir26a-1, A1cf, Junb, Hyal5, Lep, Prl2b1, Fbln1, Nr2f2, Epor, Pcsk5, Garin4, Fbn2, Lgals9, Itga5,
Il11ra1, Zscan4b, Smad2, Sp1, Dedd, Apela, Endou, Bmpr2, Arid1a, Tgfbr1, Corin, Garin3, Ago2, Exoc1, Svs3a, Stc1, Ctsb, Npff, Tekt3, Prl3b1, Ddr1, Adipor2, Csmd1, Fosb, Mmp9,
Bsg, Acvr1b, Cdh1, Timp1, Prl7d1, Slc2a1, Epo, Prl2c5, Slc38a1, Oxt, Esr1, Mapk3, Dkkl1, Prl8a9, Kalrn, Klf9, Mirlet7c-1, Tgfb1, Hsf1, Prl3d1, Ar, Pgr, Mirlet7a-1, Mir143, Fos,
Mirlet7a-2, Mir21a, Prl3d2, Ppp3cc, Akr1c18, Atr, Dcaf13, Prl, Smad3, Ube2q1, Stox2, Ints1, Hspe1-rs1, Prl2a1, Capn2, Errfi1, Itgb4, Prl7a1, Pnoc, Men1, Prdx3, Psg17, Calca, Slc38a3, Epn1,
Prl2c3, Mmp2, Kpna6, Prl4a1, Garin2, Acvr2a, Calr, Pla2g4a, Uprt, Med1, Acsl4, Ctsl, Emp2, Nppa, Oxtr, Nodal, Prdm14, Prl2c2, Ace2, Vdr, Tppp3, Cfc1, Mtor, Ppard, Pithd1,
Ddo, Ptgs2, Hpgd, Hmx3, Ptafr, Maged2, Serpine2, Gab3, Sod1, C1qbp, Cbs, Ccl2, Igfbp5, Prl8a8, Mmp12, Bmal1, Serpina5, Lamb1, Slc38a2, Tnp2, Gnrh1, Rxrb, T, Oprm1, Aplf,
Mug1, Itgb3, Prl5a1, Thbd, Acvr2b, Cyp1a1, Reck, Klk14, Smcp, Nrk, Ucn, Mstn, Trim28, Ghrl, Ptgfr, Garin5b, Cad, Adra2b, Prl2c1, Pzp, Gh, Ptn, Parp2, Garin5a, B4galt1,
H2-Q7, Itga2, Tcf23, Stx2, Adra2c, Prl8a2, Prl3c1, Ash1l, Mirlet7b, Cited2, Havcr2, Adcy7, Acvr1c, Nlrp5

Exact source: GO:0044706
